# dipeptide transmembrane transport from lysosomal lumen to cytosol

Organism: Mus musculus
Source: Gene Ontology annotations
Aspect: biological process
Evidence codes: IEA electronic annotation; IMP mutant phenotype; ISO sequence orthology

The directed movement of dipeptide from the lysosomal lumen across the lysosomal membrane and into the cytosol.

Genes annotated directly (1):
- Mfsd1 (major facilitator superfamily domain containing 1): involved in, IMP PMID:38507452; IEA; ISO

Identifier: GO:0141204
Synonyms: dipeptide export from lysosomal lumen; dipeptide export from lysosome; transmembrane dipeptide transport from lysosomal lumen to cytosol
Parent terms: is a peptide transport; is a transmembrane transport from lysosomal lumen to cytosol
